GO term: single-stranded 3'-5' DNA helicase activity
Species: Mus musculus
Database: Gene Ontology annotations
Description: Catalysis of the reaction: ATP + H2O = ADP + phosphate, in the presence of single-stranded DNA; drives the unwinding of the DNA helix in the direction 3' to 5'.
Identifier: GO:1990518
Parent terms: is a single-stranded DNA helicase activity; is a 3'-5' DNA helicase activity
Aspect: molecular function
Evidence codes: IBA biological aspect of ancestor; IEA electronic annotation; ISO sequence orthology; ISS sequence or structural similarity

Genes annotated directly (3):
- Mcm6 (minichromosome maintenance complex component 6): contributes to, IBA
- Dhx9 (DExH-box helicase 9): enables, ISS; ISO
- Helq (helicase, POLQ-like): enables, ISS; IEA; ISO
